Organism: Mus musculus
Source: MSigDB 2026.2.Mm, Mammalian Phenotype Ontology

Members (15):
- Lmna (lamin A)
- Sst (somatostatin)
- Igf1 (insulin-like growth factor 1)
- Adrm1 (adhesion regulating molecule 1 26S proteasome ubiquitin receptor)
- Fgf21 (fibroblast growth factor 21)
- Mex3c (mex3 RNA binding family member C)
- Ghr (growth hormone receptor)
- Foxa1 (forkhead box A1)
- Ggt1 (gamma-glutamyltransferase 1)
- Zmpste24 (zinc metallopeptidase, STE24)
- Cort (cortistatin)
- Stat5b (signal transducer and activator of transcription 5B)
- Cpe (carboxypeptidase E)
- Hnf1a (HNF1 homeobox A)
- Htr2c (5-hydroxytryptamine (serotonin) receptor 2C)

Gene set: MP_INCREASED_CIRCULATING_GROWTH_HORMONE_LEVEL
greater than the expected blood concentration of the hormone that promotes body growth, fat mobilization, and inhibition of glucose utilization
Exact source: MP:0005123
